# [acyl-carrier-protein] S-acetyltransferase activity

Organism: Canis lupus familiaris
Source: Gene Ontology annotations
Aspect: molecular function
Evidence codes: IEA electronic annotation

Catalysis of the reaction: acetyl-CoA + [acyl-carrier protein] = CoA + acetyl-[acyl-carrier protein].

Genes annotated directly (1):
- FASN (fatty acid synthase): enables, IEA

Identifier: GO:0004313
Synonyms: [acyl-carrier protein] S-acetyltransferase activity; ACP S-acetyltransferase activity
Parent terms: is a S-acetyltransferase activity
